INPP1 (Homo sapiens): relations recorded in curated interaction databases

INPP1 interacts with BBLN (BioGRID) [PMID 24722188]; BRCA1 (BioGRID) [PMID 22990118]; CCR1 (BioGRID) [PMID 33961781]; CHN1 (BioGRID) [PMID 35831314]; DYNLL1 (IntAct/BioGRID) [PMID 21900206]; LDOC1 (BioGRID) [PMID 24722188, 26871637]; LIG1 (IntAct/HPRD) [PMID 16169070]; MEOX2 (BioGRID) [PMID 24722188, 26871637]; NDC80 (BioGRID) [PMID 24722188]; NECAB2 (BioGRID) [PMID 24722188]; NR1D1 (BioGRID) [PMID 24722188, 26871637]; PRKD2 (BioGRID) [PMID 30652415]; PRNP (IntAct/BioGRID) [PMID 29791485]; RIGI (BioGRID) [PMID 32513696]; S100A6 (BioGRID) [PMID 33961781]; SUPV3L1 (BioGRID) [PMID 35831314]; SYCE3 (BioGRID) [PMID 24722188]; TLK1 (BioGRID) [PMID 22939629]; TRIM67 (BioGRID) [PMID 36215168]; USHBP1 (BioGRID) [PMID 24722188]; WDR12 (BioGRID) [PMID 22939629].